Compound: melphalan
Species: Homo sapiens
Database: DSigDB
Evidence: PubChem bioassay activity

Targets (12):
- TDP1 (tyrosyl-DNA phosphodiesterase 1): Potency 0.2311 uM; Potency 0.2593 uM; Potency 0.5309 uM
- NFE2L2 (NFE2 like bZIP transcription factor 2): Potency 42.1632 uM; Potency 54.4827 uM
- CYP3A4 (cytochrome P450 family 3 subfamily A member 4): Potency 3.1623 uM
- MDM4 (MDM4 regulator of p53)
- MDM2 (MDM2 proto-oncogene)
- AR (androgen receptor): AR Potency (uM) 26.6032 uM; Ratio Potency (uM) 26.8325 uM; Potency 29.8493 uM; Potency 30.1065 uM
- ABCB1 (ATP binding cassette subfamily B member 1)
- STK33 (serine/threonine kinase 33)
- NR1I2 (nuclear receptor subfamily 1 group I member 2): Potency 44.6684 uM
- EHMT2 (euchromatic histone lysine methyltransferase 2): Potency 7.9433 uM
- NR1H4 (nuclear receptor subfamily 1 group H member 4): Potency 39.8107 uM
- ESR1 (estrogen receptor 1): ER Potency (uM) 17.4947 uM; Potency 23.3296 uM
